Organism: Homo sapiens
Source: Enrichr library ClinVar 2025
Set type: genes associated with a disease
Resource: https://www.ncbi.nlm.nih.gov/clinvar/

Genes (16):
SCN8A MUSK CHRNG PIEZO2 RYR1 ACTA1 ASPM FBLN1 NUP88 VPS13D ADSS1 RAPSN SETBP1 DOK7 ASCC1 GLDN

Gene list: FETAL AKINESIA DEFORMATION SEQUENCE
